# MYB MEL cell line mm9

Organism: Mus musculus
Source: Enrichr library ENCODE TF ChIP-seq 2015
Set type: target genes near binding peaks of a transcription factor in ChIP experiments
Resource: http://genome.ucsc.edu/ENCODE/downloads.html

Genes (692):
0610030E20Rik, 0610031O16Rik, 1700001D01Rik, 1700016L04Rik, 1700034P13Rik, 1700072O05Rik, 1700120C14Rik, 1700123O20Rik, 2210409E12Rik, 2210416O15Rik, 2410004B18Rik, 2700049A03Rik, 4930507D05Rik, 4930520O04Rik, 4930598F16Rik, 4932435O22Rik, 4933404O12Rik, 4933416M07Rik, 4933439C10Rik, 5430405H02Rik, 5730460C07Rik, 6330418K02Rik, 6530402F18Rik, 9330162B11Rik, A230072C01Rik,
A430035B10Rik, A930009A15Rik, Abca3, Abcb4, Abcd1, Abcf1, Acbd3, Acer3, Acin1, Acot7, Actr8, Acyp1, Adamts3, Adcy6, Adgre5, Adrb2, AI413582, AI464131, Alg11, Anapc1, Ankrd12, Ap1ar, Ap2b1, Aqp9, Arap3,
Arf4, Arhgap11a, Arhgap25, Arhgap33, Arid1b, Arl2, Arl6ip1, Asb1, Ash2l, Asrgl1, Atp5f1a, Atp6v0e, Atp7b, Aurka, AV039307, B9d2, Banp, Bbip1, BC002163, BC023829, BC037034, BC048644, Bcap31, Bcl2l12, Bcl2l13,
Bclaf1, Bex6, Bid, Birc2, Bloc1s2, Bloc1s5, Bltp1, Bltp3a, Bmerb1, Borcs7, Bpnt2, Brd8, Brdt, Btbd9, Bysl, C330018D20Rik, Ca1, Cage1, Calm2, Calm3, Calr, Caprin1, Capza1, Carf, Casp3,
Cbfa2t3, Cbl, Cbll1, Ccdc14, Ccdc163, Ccdc39, Ccdc61, Ccdc87, Ccdc97, Ccl9, Ccnk, Ccp110, Ccs, Cct7, Cd164l2, Cd248, Cd68, Cdc20, Cdc37l1, Cdc42ep3, Cdca2, Cdkn2c, Cdr2, Cela1, Cenpl,
Cenpo, Cenpp, Cep20, Cep295, Cep43, Cep57l1, Cep70, Cep76, Cep83, Cep83os, Ces2g, Cggbp1, Chmp1b2, Chtf8, Ciao2a, Cib1, Cimap1c, Cks2, Cnot6l, Cntrob, Coil, Cope, Cops5, Cox20, Cox6c,
Cox7c, Cpa3, Cpt1c, Crat, Crlf2, Crnde, Csgalnact2, Cspp1, Cstf1, Ctse, Cuedc1, Cul7, Cwc15, Cyb5d2, Cyp21a1, Dalrd3, Dars2, Dcaf7, Ddb1, Ddit3, Ddx39a, Ddx49, Def6, Defb35, Cit,
Dhx8, Diablo, Dmap1, Dmwd, Dnaaf10, Dnajc10, Dock10, Dock8, Dohh, Dok3, Dpy19l4, Dtl, Dus3l, Dusp23, Dvl2, E130317F20Rik, E330033B04Rik, Eaf1, Edc4, Eif4e, Emc9, Emp3, Enox2, Entrep3, Ep400,
Erh, Eri3, Erlin2, Ermp1, Erv3, Exoc8, Ezh2, Ezr, F2, Fam117b, Fam169a, Fam216a, Fam246a, Fance, Fastkd5, Fbxl12, Fbxo34, Fbxo43, Flot1, Fndc10, Fnip2, Frat2, G6pc3, Gal3st2b, Galnt6,
Gas5, Gata1, Gatc, Gbf1, Gdf9, Gdpgp1, Gin1, Gins1, Glb1l, Glcci1, Gm11944, Gm14634, Gm15708, Gm2a, Gm3219, Gm5420, Gm6981, Gm7367, Gmfb, Gna12, Gnai3, Gng13, Golga1, Golga2, Golga7b,
Gpn3, Gpr174, Gps2, Gpx1, Gramd4, Grk2, Grm4, Gt(ROSA)26Sor, Gtf2h1, Gys1, Gzf1, H13, H2-DMb2, Hdac7, Heca, Hmces, Hmga1, Hmga1b, Hmga2-ps1, Hmgxb3, Hnrnph1, Hnrnpll, Hnrnpm, Hnrnpu, Homer3,
Hormad2, Hps5, Hspa4l, Hyal3, Hycc1, Hyls1, Iba57, Icam2, Ifitm7, Ifngr2, Ift80, Igll1, Il3ra, Ilrun, Inafm1, Ints7, Irf3, Irx5, Itga5, Itih3, Jak1, Kansl1l, Kat7, Kcne3, Kcnn4,
Kcnq1, Kcnu1, Kctd7, Kctd9, Kdm2a, Kdm4d, Rbp2, Kdm5b, Kdm5c, Kif11, Kif20a, Kif3b, Klhl22, Kmt2a, Knl1, L3mbtl2, Lcorl, Leprot, Lgals1, Lipa, Lmo2, LOC666331, Lpin2, Lpxn, Lrmda,
Lrwd1, Lsm2, Lst1, Luc7l, Luc7l3, Lyar, Macir, Bap1, Man2a1, Map2k5, Mapk14, Mark2, Maz, Mbd6, Mbtd1, Mbtps2, Mcrs1, Med14, Med20, Med26, Mettl6, Mfsd2b, Milr1, Mir143, Mir145a,
Mir191, Mir1956, Mir1967, Mir221, Mir222, Mir23a, Mir24-2, Mir27a, Mir3074-2, Mir425, Mirt1, Mis18bp1, Mkks, Mlec, Mmachc, Mmp27, Mplkip, Mpzl2, Mrgpre, Mrpl18, Mrpl52, Mrrf, Mrs2, Msl3, Mta2,
Nat10, NAT6, Ncam2, Ndst2, Ndufa9, Ndufaf3, Ndufb10, Ndufs5, Neat1, Nfe2l2, Nhlrc4, Nicn1, Nol8, Nop53, Nphp1, Nr2c2, Nrap, Nrros, Nudt19, Nuf2, Nwd1, Nxpe5, Nxt2, Oaf, Ocrl,
Odf4, Olr1, Or10j3b, Orai3, P2rx4, Pabpc1, Pbdc1, Pbx4, Pcnx2, Pcyox1l, Pdcd2, Pef1, Pex13, Pex6, Pgrmc1, Pgs1, Phf6, Phf7, Phrf1, Pigq, Pigv, Pik3r6, Pklr, Pknox1, Plcl2,
Plekha6, Plgrkt, Pln, Plod3, Plscr2, Plxnd1, Pno1, Poc5, Polh, Polr1h, Polr1has, Polr2a, Pomt1, Ppan, Ppip5k2, Ppp1r11, Ppp1r35, Pqbp1, Pradc1, Prdx5, Primpol, Prrc2a, Prss50, Psg19, Psmb1,
Psmb8, Psmg2, Ptbp1, Ptgs1, Ptk2b, Ptpa, Ptpn13, Ptpn7, Ptprv, Ptrhd1, Pus10, Qsox1, Rab4a, Rab5if, Rabgap1l, Rabgef1, Rad17, Raly, Ranbp2, Rasa3, Rasd1, Rassf3, Rb1cc1, Rbm14, Rbm18,
Rbmx, Rcsd1, Rdh11, Rdx, Rem2, Reps2, Rfx5, Rimbp3, Riok1, Riox1, Ripor1, Ripply1, Ripply3, Rnf139, Rnf186, Rnf19a, Rps2, Rreb1, Rsbn1, Rsph3a, Rsrp1, Rsu1, Ruvbl2, S100z, S1pr1,
Samd14, Sapcd1, Scyl2, Sdccag8, Sec11c, Selenom, Selplg, Septin8, Sesn1, Setd3, Setd5, Setx, Sf3b1, Sh3glb1, Sh3kbp1, Shoc2, Sik3, Simc1, Skil, Slc16a13, Slc17a4, Slc18a2, Slc22a3, Slc22a4, Slc22a8,
Slc25a21, Slc25a37, Slc25a51, Slc26a1, Slc35g3, Slc39a11, Slc39a9, Slc40a1, Slc68a2, Slc7a5, Slx4ip, Smap2, Smc4, Smim13, Smim24, Smim5, Smyd1, Snai1, Snap23, Snhg9, Snora64, Snora70, Snora78, Snord47, Snord52,
Snord61, Snord83b, Snrnp35, Snx1, Snx27, Snx31, Snx32, Snx9, Sp4, Spg7, Spint2, Spire2, Spn, Sprtn, Spty2d1, Srebf1, Add1, Srfbp1, Srsf7, Ssu72, Ssx2ip, St7l, Star, Steep1, Stk16, Stx2,
Stxbp1, Sub1, Sugct, Supt20, Supv3l1, Susd6, Swi5, T, Tab1, Tacc1, Taf2, Taf5l, Taf9, Tagap1, Tardbp, Tbc1d15, Tbc1d22b, Tbc1d25, Tbc1d31, Tbc1d5, Tbcel, Tbl1xr1, Tbp, Tchp, Tcp1,
Tesmin, Tfg, Tfr2, Tgif1, Timm17b, Timm29, Timm9, Tkfc, Tlnrd1, Tmed2, Tmem126a, Tmem144, Tmem217, Tmem33, Tmt1a, Tnfaip2, Tnfrsf4, Tnip3, Tnpo1, Tnpo3, Tnrc6c, Tomm20l, Trappc1, Treml1, Triap1,
Trim28, Trim56, Trmt112, Tsen15, Tspo2, Ttbk2, Tut7, Txk, Txlng, U05342, Ubb, Ube2t, Ube2w, Ubl5, Ubox5, Upf1, Uqcc1, Uqcrq, Urb2, Urm1, Usf3, Usp11, Usp14, Usp39, Usp6nl,
Utp18, Utp4, Uxt, Vamp8, Vapa, Vars1, Vcf2, Vcpip1, Vim, Vps37a, Vta1, Wapl, Wdr12, Wdr37, Wee1, Wiz, Wrn, Xpo5, Xrcc2, Xrn2, Yipf2, Yju2b, Yy1, Zbed4, Zbtb49,
Zbtb9, Zc3h13, Zc3h7a, Zdhhc9, Zfp1, Zfp106, Zfp182, Zfp275, Zfp54, Zfp598, Zfp91, Zkscan17, Zmat1, Znhit1, Znrf1, Zzef1
